Organism: Homo sapiens
Source: Harmonizome dataset GO Biological Process Annotations 2023
Set type: biological process
Association: gene-biological process associations from curated gene annotations
Measurement: association by literature curation

Genes (1):
- OXSR1 (oxidative stress responsive kinase 1)

Set: renal vesicle progenitor cell differentiation
The process in which relatively unspecialized cells acquire specialized structural and/or functional features that characterize the renal vesicle progenitor cells of the kidney as it progresses from its formation to the mature state. A renal vesicle progenitor cell is a cell that will give rise to terminally differentiated cells of the renal vesicle without self-renewing. (Gene Ontology, GO_0072184)
Link: http://amigo.geneontology.org/amigo/term/GO_0072184
